Escherichia coli ETEC H10407: curated Gene Ontology annotations
Source: UniProt-GOA
Evidence codes: EXP inferred from experiment; IDA direct assay; TAS traceable author statement

glycosyltransferase activity (molecular function, GO:0016757)
- tibC (Autotransporter heptosyltransferase TibC): enables, IDA PMID:16484190

cell outer membrane (cellular component, GO:0009279)
- gspS2 (Pilotin AspS 2): located in, TAS
- gspD2 (Secretin GspD 2): located in, EXP PMID:22585966; located in, TAS
- tibA (Autotransporter adhesin/invasin TibA): part of, IDA PMID:10417177; located in, EXP PMID:8039917

plasma membrane (cellular component, GO:0005886)
- gspC2 (Type II secretion system protein C 2): located in, TAS
